PAEONOL
Homo sapiens, Probes & Drugs

Targets (4):
- ALDH1A1 (aldehyde dehydrogenase 1 family member A1): biochemical pActivity 4.4
- CYP3A4 (cytochrome P450 family 3 subfamily A member 4): biochemical pActivity 5.9
- HPGD (15-hydroxyprostaglandin dehydrogenase): biochemical pActivity 4.75
- MAPK1 (mitogen-activated protein kinase 1): biochemical pActivity 5.2
